mitochondrial permeability transition pore complex
Gallus gallus, Gene Ontology annotations

A protein complex that connects the inner and outer membranes of animal mitochondria and acts as a pore that can open transiently to allow free diffusion of solutes between the mitochondrial matrix and the cytosol. The pore complex is formed of the voltage-dependent anion channel (VDAC), the adenine nucleotide translocase (ANT) and cyclophilin-D (CyP-D).

Identifier: GO:0005757
Synonyms: mitochondrial PT pore complex; MPTP complex
Parent terms: is a pore complex; is a mitochondrial protein-containing complex; part of mitochondrial envelope
Aspect: cellular component
Evidence codes: IBA biological aspect of ancestor; IEA electronic annotation

Genes annotated directly (4):
- SLC25A6 (solute carrier family 25 member 6): part of, IBA
- PPIF (peptidylprolyl isomerase F): part of, IBA; IEA
- SPG7 (SPG7, paraplegin matrix AAA peptidase subunit): part of, IEA
- A0A8V0YYX9: part of, IBA
